sphingomyelin catabolic process
Macaca mulatta, Gene Ontology annotations

The chemical reactions and pathways resulting in the breakdown of sphingomyelin, N-acyl-4-sphingenyl-1-O-phosphorylcholine.

Identifier: GO:0006685
Synonyms: sphingomyelin breakdown; sphingomyelin catabolism; sphingomyelin degradation
Parent terms: is a sphingomyelin metabolic process; is a phospholipid catabolic process; is a sphingolipid catabolic process
Aspect: biological process
Evidence codes: IBA biological aspect of ancestor; IEA electronic annotation

Genes annotated directly (2):
- SMPD1 (sphingomyelin phosphodiesterase 1): involved in, IEA; IBA
- SMPD4 (sphingomyelin phosphodiesterase 4): involved in, IBA

Genes annotated directly: involved in, IEA (4):
- SMPD2 (sphingomyelin phosphodiesterase 2)
- ASAH1 (N-acylsphingosine amidohydrolase 1)
- SMPD3 (sphingomyelin phosphodiesterase 3)
- SMPDL3A (sphingomyelin phosphodiesterase acid like 3A)
